Organism: Gallus gallus
Source: miRDB v6.0
Method: targets predicted by MirTarget, scored from 50 to 100; a score above 80 is most likely real

Predicted targets, score 80 to 90 (104):
- ANK1 (ankyrin 1)
- ANKRD27 (ankyrin repeat domain 27)
- ANO3 (anoctamin 3)
- ARFGEF3 (ARFGEF family member 3)
- ARSJ (arylsulfatase family member J)
- ASB13 (ankyrin repeat and SOCS box containing 13)
- BBX (BBX, HMG-box containing)
- BCL11A (BCL11 transcription factor A)
- BIK (BCL2 interacting killer)
- BOC (BOC cell adhesion associated, oncogene regulated)
- C4ORF19 (chromosome 4 open reading frame, human C4orf19)
- C6orf132 (chromosome 6 open reading frame 132)
- CAPN3 (calpain 3)
- CBX7 (chromobox homolog 7)
- CCDC146 (coiled-coil domain containing 146)
- CCDC50 (coiled-coil domain containing 50)
- CCNY (cyclin Y)
- CD200R1B (CD200 receptor 1B)
- CNOT2 (CCR4-NOT transcription complex subunit 2)
- COLQ (collagen like tail subunit of asymmetric acetylcholinesterase)
- CXCL12 (C-X-C motif chemokine ligand 12)
- DAB1 (DAB1, reelin adaptor protein)
- DIRAS1 (DIRAS family GTPase 1)
- DOK6 (docking protein 6)
- DPF3 (double PHD fingers 3)
- DTNA (dystrobrevin alpha)
- ERBB4 (erb-b2 receptor tyrosine kinase 4)
- ESYT2 (extended synaptotagmin 2)
- EXD2 (exonuclease 3'-5' domain containing 2)
- EXTL3 (exostosin like glycosyltransferase 3)
- FAM20B (FAM20B, glycosaminoglycan xylosylkinase)
- GOLT1B (golgi transport 1B)
- GPATCH2 (G-patch domain containing 2)
- GRM3 (glutamate metabotropic receptor 3)
- GTF2A1 (general transcription factor IIA subunit 1)
- HMGB1 (high mobility group box 1)
- HOXC10 (homeobox C10)
- HSF5 (heat shock transcription factor 5)
- INSYN2A (inhibitory synaptic factor 2A)
- JADE2 (jade family PHD finger 2)
- JPH1 (junctophilin 1)
- KCNG4 (potassium voltage-gated channel modifier subfamily G member 4)
- KCNJ13 (Potassium inwardly rectifying channel subfamily J member 13)
- L3MBTL3 (L3MBTL histone methyl-lysine binding protein 3)
- LGALSL (galectin like)
- LOC425137 (aldo-keto reductase family 1, member B1-like)
- LRP1 (LDL receptor related protein 1)
- LRRN1 (leucine rich repeat neuronal 1)
- MAPK10 (mitogen-activated protein kinase 10)
- NAP1L4 (nucleosome assembly protein 1 like 4)
- NBEAL1 (neurobeachin like 1)
- NFATC1 (nuclear factor of activated T-cells 1)
- NPY6R (neuropeptide Y receptor Y6)
- ONECUT2 (one cut homeobox 2)
- OVOA (ovomucin subunit alpha)
- OVOL3 (ovo like zinc finger 3)
- PANK3 (pantothenate kinase 3)
- PBX1 (PBX homeobox 1)
- PIK3C2A (phosphatidylinositol-4-phosphate 3-kinase catalytic subunit type 2 alpha)
- PROX1 (prospero homeobox 1)
- PUM2 (pumilio RNA binding family member 2)
- RNF32 (ring finger protein 32)
- RSPO1 (R-spondin 1)
- S100Z (S100 calcium binding protein Z)
- SASS6 (SAS-6 centriolar assembly protein)
- SCN8A (sodium voltage-gated channel alpha subunit 8)
- SEC14L1 (SEC14 like lipid binding 1)
- SELENBP1 (selenium binding protein 1)
- SH3KBP1 (SH3 domain containing kinase binding protein 1)
- SH3PXD2A (SH3 and PX domains 2A)
- SHCBP1 (SHC binding and spindle associated 1)
- SLC22A23 (solute carrier family 22 member 23)
- SLC30A6 (solute carrier family 30 member 6)
- SLC30A9 (solute carrier family 30 member 9)
- SLC6A1 (solute carrier family 6 member 1)
- SLC6A17 (solute carrier family 6 member 17)
- SNCB (synuclein beta)
- SNX30 (sorting nexin family member 30)
- SNX8 (sorting nexin 8)
- SOCS6 (suppressor of cytokine signaling 6)
- STX17 (syntaxin 17)
- TBCC (tubulin folding cofactor C)
- THOC2 (THO complex 2)
- TLN2 (talin 2)
- TMEM184A (transmembrane protein 184A)
- TRAIL-LIKE (TNF-related apoptosis inducing ligand-like)
- TREMB1 (triggering receptor expressed on myeloid cells B1)
- TRIM67 (tripartite motif containing 67)
- TRPC3 (transient receptor potential cation channel subfamily C member 3)
- TRUB2 (TruB pseudouridine synthase family member 2)
- UBAC2 (UBA domain containing 2)
- UBE2H (ubiquitin conjugating enzyme E2 H)
- UBE3A (ubiquitin protein ligase E3A)
- UBL3 (ubiquitin like 3)
- UHRF1 (ubiquitin like with PHD and ring finger domains 1)
- USP6 (ubiquitin specific peptidase 6)
- UTP6 (UTP6, small subunit processome component)
- WDR26 (WD repeat domain 26)
- WDR33 (WD repeat domain 33)
- YTHDC2 (YTH domain containing 2)
- ZEB2 (zinc finger E-box binding homeobox 2)
- ZFX (zinc finger protein X)
- ZFYVE16 (zinc finger FYVE-type containing 16)
- ZFYVE21 (zinc finger FYVE-type containing 21)

Predicted targets, score 90 to 100 (46):
- H6PD (hexose-6-phosphate dehydrogenase (glucose 1-dehydrogenase))
- RASSF2 (Ras association domain family member 2)
- UBE2D2 (ubiquitin conjugating enzyme E2 D2)
- RNF139 (ring finger protein 139)
- SLC2A13 (solute carrier family 2 member 13)
- SHC4 (SHC adaptor protein 4)
- ALDH5A1 (aldehyde dehydrogenase 5 family member A1)
- PURG (purine rich element binding protein G)
- CDH10 (cadherin 10)
- SYNGR3 (synaptogyrin 3)
- RCOR1 (REST corepressor 1)
- KCNH6 (potassium voltage-gated channel subfamily H member 6)
- FRMD6 (FERM domain containing 6)
- CACUL1 (CDK2 associated cullin domain 1)
- LARGE1 (LARGE xylosyl- and glucuronyltransferase 1)
- ARL8B (ADP ribosylation factor like GTPase 8B)
- UNC5D (unc-5 netrin receptor D)
- SRC (SRC proto-oncogene, non-receptor tyrosine kinase)
- RAD51B (RAD51 paralog B)
- MCF2 (MCF.2 cell line derived transforming sequence)
- CCDC3 (coiled-coil domain containing 3)
- KCND2 (potassium voltage-gated channel subfamily D member 2)
- PAIP2B (poly(A) binding protein interacting protein 2B)
- TMEM121 (transmembrane protein 121)
- RNF111 (ring finger protein 111)
- SKI (SKI proto-oncogene)
- SHISA6 (shisa family member 6)
- LGALSL2 (galectin like 2)
- RNF103 (ring finger protein 103)
- DUSP27 (dual specificity phosphatase 27 (putative))
- RNF38 (ring finger protein 38)
- GPR161 (G protein-coupled receptor 161)
- EBF2 (EBF transcription factor 2)
- MAP1LC3A (microtubule associated protein 1 light chain 3 alpha)
- DAZAP1 (DAZ associated protein 1)
- MIER3 (MIER family member 3)
- CELF1 (CUGBP Elav-like family member 1)
- RAB1B (RAB1B, member RAS oncogene family)
- CCDC6 (coiled-coil domain containing 6)
- DCUN1D1 (defective in cullin neddylation 1 domain containing 1)
- MFSD4A (major facilitator superfamily domain containing 4A)
- PSD2 (pleckstrin and Sec7 domain containing 2)
- EIF5A2 (eukaryotic translation initiation factor 5A2)
- ANKRD40 (ankyrin repeat domain 40)
- RECK (reversion inducing cysteine rich protein with kazal motifs)
- PAPOLB (poly(A) polymerase beta)

Transcript models since retired from RefSeq, score 80 or more (63):
XM_004935885 XM_004935886 XM_004935887 XM_004936518 XM_004939640 XM_004939641 XM_004940831 XM_004942673 XM_004947756 XM_004947757 XM_015275368 XM_015275763 XM_015275926 XM_015277771 XM_015278625 XM_015279563 XM_015280010 XM_015280480 XM_015281819 XM_015282414 XM_015282541 XM_015282543 XM_015282623 XM_015283621 XM_015283710
XM_015283863 XM_015285054 XM_015285184 XM_015285186 XM_015285552 XM_015286232 XM_015286234 XM_015286457 XM_015286512 XM_015286513 XM_015286922 XM_015286924 XM_015287075 XM_015287076 XM_015287320 XM_015287604 XM_015287605 XM_015287606 XM_015288348 XM_015288349 XM_015290281 XM_015291781 XM_015292214 XM_015292433 XM_015292438
XM_015292470 XM_015293177 XM_015296347 XM_015297488 XM_015299768 XM_015299973 XM_015300399 XM_015300400 XM_413970 XM_417506 XM_420030 XM_420402 XM_421964

microRNA: gga-miR-7472-5p
